# ZNF148 (zinc finger protein 148)

Organism: Homo sapiens
Source: ChEA3 tissue library, adipose
Content: genes co-expressed with the factor in samples of this tissue

Co-expressed genes (300):
RBM27, RB1CC1, ZBTB41, VCPIP1, MAN1A2, TOGARAM1, LATS1, APPBP2, PTAR1, ARHGAP5, ACAP2, APPL1, XIAP, MKLN1, PKN2, HCFC2, PDS5A, USP45, WASHC4, PHF20L1, ITCH, SPAG9, ZZZ3, MIB1, NCKAP1,
TRIP12, TMEM106B, TBL1XR1, LRP6, KLHL28, TASOR, ATF2, ANKIB1, CLOCK, XPO4, STAG1, ARL5A, ZDBF2, SOCS4, LTN1, MAP3K2, DMXL1, STAM2, SMAD5, DDX6, RELCH, DNAJB14, ZNF800, ZNF644, CREBRF,
KIDINS220, UBE3A, TRPM7, LIN54, PPIP5K2, VPS8, SMARCAD1, AGPS, RSBN1, RIF1, XRN1, ARHGAP12, RAB3GAP2, ZNF354C, ZFR, ZBTB11, PIKFYVE, BRWD1, SMAD4, TRIM23, DENND1B, UBR5, LMBRD2, ZNF451, PPP6R3,
PIK3CA, TCF12, PALS1, INTS2, MTX3, CUL5, ATP11C, ZNF292, RC3H2, MED13, SETX, SLK, ZBTB24, ATL3, FNDC3A, CAMSAP2, ZNF12, DIS3, ARFGEF1, FRS2, CDC27, BRAF, MBNL1, PIK3C2A, TPP2,
TRMT5, UBR3, PRKD3, CLASP2, FNIP1, ZBTB44, SENP6, YES1, MAPK8, BCLAF1, PRPF40A, CHIC1, NAA30, DZIP3, EXOC8, VPS13A, TAF2, UBR1, SP3, N4BP2, SCAF11, BMP2K, ATG2B, SRPK2, SECISBP2L,
APC, ARB2A, TRAF6, KRR1, USP47, ZNF654, EXOC5, DPP8, SPAST, RBMS3, OSBPL8, USP9X, AKAP11, STRN3, ANKRD13C, ZNF776, ATE1, PIBF1, POLK, ZFYVE16, SNX13, SLC26A2, CHM, KRIT1, SMC5,
ERCC6L2, BLTP3B, FBXO38, ATRX, SKIC3, FOXN2, ZDHHC21, MINDY2, RBAK, KLHL24, MATR3, MIS18BP1, TMEM161B, KDM5A, VIRMA, CCNT1, SP4, DNAJC13, PCGF5, HECTD1, USP38, CCSER2, JMY, BTAF1, NCOA2,
ANGEL2, BBX, FBXO28, PWWP2A, NUFIP2, ZNF484, MBNL2, BRWD3, ZNF441, EEA1, ZC3H12C, AHCTF1, ELF2, BTBD7, SNX14, DCP2, ZMYM1, DCAF17, ZNF770, UBE4A, CDK13, LRRC58, AKAP10, FEM1C, KANSL1L,
SOCS6, ITPRID2, FHIP2A, TMEM65, ZFYVE9, QKI, RO60, NPAT, MTREX, USP34, ZBTB10, SPG11, G2E3, SLC30A4, ZBTB6, AFF4, FBXL4, TBC1D23, RLIM, SAMD8, MYNN, DYRK1A, ICE1, PPM1A, FRYL,
TTC3, JAK2, ZBTB34, ZBTB33, TMEM181, PPP1CB, SNTB2, RAPGEF6, ATP11B, BDP1, CLCN3, DIP2B, RORA, PUS10, SKIL, ZNF24, NEK1, PGGT1B, CEP120, RPS6KA3, AEBP2, REST, CLTC, TTC21B, CTDSPL2,
PURA, PURB, PUS7L, TBK1, MAGI3, CEP290, DNAJC24, ZC3H11A, STRN, NUP58, TOP2B, CDC40, RP11-526D8.11, PTPN4, GCFC2, ARID4B, RAB33B, KIAA1586, TRIP11, TENT4B, SGK3, VPS13C, HIPK3, PHACTR2, CDK17,
MBTD1, VPS54, ZNF626, ZNF841, MON2, MPHOSPH9, ESYT2, BLTP1, RANBP2, ZMYM2, CHD9, LARP1B, CCDC186, ATM, VPS4B, ZNF708, ARFGEF2, FBXW7, CEP162, FANCM, ZBTB38, ATAD2B, ZNF780B, AGTPBP1, AVL9
